Gene list: Deafness
Species: Homo sapiens
Database: Enrichr library GeDiPNet 2023
Set type: genes associated with a disease
Resource: http://gedipnet.bicnirrh.res.in/

Genes (133):
- ACTG1 (actin gamma 1)
- ADCY1 (adenylate cyclase 1)
- AIFM1 (apoptosis inducing factor mitochondria associated 1)
- AK2 (adenylate kinase 2)
- ANAPC15 (anaphase promoting complex subunit 15)
- ATP2B2 (ATPase plasma membrane Ca2+ transporting 2)
- ATP6V1B2 (ATPase H+ transporting V1 subunit B2)
- BCAP31 (B cell receptor associated protein 31)
- BDNF (brain derived neurotrophic factor)
- C10orf105 (chromosome 10 open reading frame 105)
- CABP2 (calcium binding protein 2)
- CACNA1D (calcium voltage-gated channel subunit alpha1 D)
- CATSPER2 (cation channel sperm associated 2)
- CCDC50 (coiled-coil domain containing 50)
- CD164 (CD164 molecule)
- CDC14A (cell division cycle 14A)
- CDH23 (cadherin related 23)
- CEACAM16 (CEA cell adhesion molecule 16, tectorial membrane component)
- CIB2 (calcium and integrin binding family member 2)
- CKMT1B (creatine kinase, mitochondrial 1B)
- CLDN14 (claudin 14)
- CLIC5 (CLIC family member 5)
- COCH (cochlin)
- COL11A2 (collagen type XI alpha 2 chain)
- CRYM (crystallin mu)
- DCDC2 (doublecortin domain containing 2)
- DELEC1 (deleted in esophageal cancer 1)
- DIABLO (diablo IAP-binding mitochondrial protein)
- DIAPH1 (diaphanous related formin 1)
- DMXL2 (Dmx like 2)
- DNMT1 (DNA methyltransferase 1)
- ELMOD3 (ELMO domain containing 3)
- EPS8 (EGFR pathway substrate 8, signaling adaptor)
- EPS8L2 (EPS8 signaling adaptor L2)
- ESPN (espin)
- ESRP1 (epithelial splicing regulatory protein 1)
- ESRRB (estrogen related receptor beta)
- EYA4 (EYA transcriptional coactivator and phosphatase 4)
- FGF3 (fibroblast growth factor 3)
- FOXI1 (forkhead box I1)
- GAB1 (GRB2 associated binding protein 1)
- GIPC3 (GIPC PDZ domain containing family member 3)
- GJB2 (gap junction protein beta 2)
- GJB3 (gap junction protein beta 3)
- GJB6 (gap junction protein beta 6)
- GPRASP2 (G protein-coupled receptor associated sorting protein 2)
- GRHL2 (grainyhead like transcription factor 2)
- GRXCR1 (glutaredoxin and cysteine rich domain containing 1)
- GRXCR2 (glutaredoxin and cysteine rich domain containing 2)
- GSDME (gasdermin E)
- H3-3A (H3.3 histone A)
- HGF (hepatocyte growth factor)
- HOMER2 (homer scaffold protein 2)
- ILDR1 (immunoglobulin like domain containing receptor 1)
- JAG1 (jagged canonical Notch ligand 1)
- KARS1 (lysyl-tRNA synthetase 1)
- KCNJ10 (potassium inwardly rectifying channel subfamily J member 10)
- KCNQ4 (potassium voltage-gated channel subfamily Q member 4)
- KITLG (KIT ligand)
- LHFPL5 (LHFPL tetraspan subfamily member 5)
- LOXHD1 (lipoxygenase homology PLAT domains 1)
- LRTOMT (leucine rich transmembrane and O-methyltransferase domain containing)
- MARVELD2 (MARVEL domain containing 2)
- MCM2 (minichromosome maintenance complex component 2)
- MET (MET proto-oncogene, receptor tyrosine kinase)
- MIR96 (microRNA 96)
- MITF (melanocyte inducing transcription factor)
- MPZL2 (myelin protein zero like 2)
- MSRB3 (methionine sulfoxide reductase B3)
- MT-TS1 (mitochondrially encoded tRNA serine 1 (UCN))
- MYH14 (myosin heavy chain 14)
- MYH9 (myosin heavy chain 9)
- MYO15A (myosin XVA)
- MYO1A (myosin IA)
- MYO1C (myosin IC)
- MYO3A (myosin IIIA)
- MYO6 (myosin VI)
- MYO7A (myosin VIIA)
- NLRP3 (NLR family pyrin domain containing 3)
- NR4A2 (nuclear receptor subfamily 4 group A member 2)
- OSBPL2 (oxysterol binding protein like 2)
- OTOA (otoancorin)
- OTOF (otoferlin)
- OTOG (otogelin)
- OTOGL (otogelin like)
- P2RX2 (purinergic receptor P2X 2)
- PAX3 (paired box 3)
- PCDH15 (protocadherin related 15)
- PDE1C (phosphodiesterase 1C)
- PDZD7 (PDZ domain containing 7)
- PJVK (pejvakin)
- PNPT1 (polyribonucleotide nucleotidyltransferase 1)
- POLD1 (DNA polymerase delta 1, catalytic subunit)
- POU3F4 (POU class 3 homeobox 4)
- POU4F3 (POU class 4 homeobox 3)
- PRPS1 (phosphoribosyl pyrophosphate synthetase 1)
- PTPRQ (protein tyrosine phosphatase receptor type Q)
- RDX (radixin)
- REST (RE1 silencing transcription factor)
- RIPOR2 (RHO family interacting cell polarization regulator 2)
- ROR1 (ROR family WNT receptor 1)
- S1PR2 (sphingosine-1-phosphate receptor 2)
- SERAC1 (serine active site containing 1)
- SERPINB6 (serpin family B member 6)
- SIX1 (SIX homeobox 1)
- SLC17A8 (solute carrier family 17 member 8)
- SLC26A4 (solute carrier family 26 member 4)
- SLC26A4-AS1 (SLC26A4 antisense RNA 1)
- SLC26A5 (solute carrier family 26 member 5)
- SLC44A4 (solute carrier family 44 member 4)
- SMAD4 (SMAD family member 4)
- SMIM12 (small integral membrane protein 12)
- SMPX (small muscle protein X-linked)
- STRC (stereocilin)
- SYNE4 (spectrin repeat containing nuclear envelope family member 4)
- TARID (TCF21 antisense RNA inducing promoter demethylation)
- TBC1D24 (TBC1 domain family member 24)
- TECTA (tectorin alpha)
- TMC1 (transmembrane channel like 1)
- TMEM132E (transmembrane protein 132E)
- TMIE (transmembrane inner ear)
- TMPRSS3 (transmembrane serine protease 3)
- TMTC2 (transmembrane O-mannosyltransferase targeting cadherins 2)
- TNC (tenascin C)
- TPRN (taperin)
- TRIO (trio Rho guanine nucleotide exchange factor)
- TRIOBP (TRIO and F-actin binding protein)
- TRMU (tRNA mitochondrial 2-thiouridylase)
- TSPEAR (thrombospondin type laminin G domain and EAR repeats)
- USH1C (USH1 protein network component harmonin)
- WBP2 (WW domain binding protein 2)
- WFS1 (wolframin ER transmembrane glycoprotein)
- WHRN (whirlin)
